Hypohidrotic ectodermal dysplasia
Homo sapiens, Enrichr library Rare Diseases AutoRIF ARCHS4 Predictions

Set type: genes associated with a disease
Resource: https://amp.pharm.mssm.edu/geneshot/

Genes (200):
ABCC1, ACSL1, ADAM8, ADORA2A, ADPRH, AMPD3, ANXA11, AP5B1, ARAP1, ARHGAP27, ARHGEF2, ARID5A, BCL3, CCR1, CCR5, CCRL2, CD274, CD40, CD68, CEBPB, CH507-9B2.1, CHMP4B, CMPK2, CMTR1, CREG1,
CRYBG1, CSK, CTSH, CTSZ, CYTH1, DHX58, DNM2, DTX2, DUSP2, DUSP5, EFHD2, EHBP1L1, EHD1, EHD4, ELF4, ELL, EMILIN2, EPSTI1, FBRS, FMNL1, FOSL2, GADD45B, GAK, GBP2, GMIP,
GPR132, GPR84, GRAMD1A, GRN, HCK, HCLS1, HELZ2, HLA-A, HLA-B, HLA-E, ICAM1, IER3, IFFO2, IFIH1, IFNGR2, IL10RA, IL1RN, IL4R, IRF1, IRF5, IRF7, IRF9, ISY1-RAB43, ITGAX, KHNYN,
KIAA0040, KLF13, LAMP1, LAP3, LAPTM5, LCP1, LCP2, LGALS9, LILRB1, LILRB2, LILRB3, LILRB4, LIMK2, LITAF, LRP10, LYN, MAN2B1, MAP2K3, MAPKAPK2, MBD2, MGAT1, MMP19, MOB3C, MSC, MVP,
MX1, MX2, MYO1G, MYO9B, N4BP1, NBEAL2, NCF1, NCF1C, NCF2, NFE2L2, NFKB1, NFKB2, NFKBIE, NINJ1, NIPAL4, NLRC5, NOD2, OAS1, OAS2, OASL, OGFR, OSCAR, PARP10, PARP12, PFKFB3,
PIK3AP1, PIK3R5, PILRA, PIM3, PLAUR, PLEKHO2, PML, PPP1R18, PRKCD, PTPN1, PTPN6, RAB35, RAB7B, RAPGEF1, RASSF5, RELB, RHOG, RIPK1, RNF19B, RPS6KA1, RXRA, SBNO2, SEPTIN9, SH3BP1, SIGLEC1,
SIGLEC9, SLAMF1, SLAMF7, SLC15A3, SLC43A2, SOCS1, SOCS3, SOD2, SPHK1, SPSB1, SQOR, SRC, STAT3, STAT5A, STAT6, STK40, STX11, STXBP2, SUSD6, TAP1, TCIRG1, TFEB, TGFB1, THEMIS2, TICAM1,
TLR2, TMBIM1, TMEM127, TNF, TNFAIP2, TNFAIP8, TNFRSF14, TNFRSF1B, TNFSF9, TNIP1, TOM1, TRAF1, TRAPPC10, TRIM25, TRIM29, TRIP10, TYK2, TYMP, UNC93B1, UPF1, VASP, ZC3H12A, ZDHHC5, ZNF710, ZNFX1
